# ossification involved in bone remodeling (GO:0043932)

Organism: Homo sapiens
Source: miEAA, GO Annotations indirect mature

microRNAs (1):
hsa-miR-155-5p
